Organism: Drosophila melanogaster
Source: Gene Ontology annotations
Aspect: molecular function
Evidence codes: IPI physical interaction

Genes annotated directly (1):
- sNPF-R: enables, IPI with sNPF PMID:16330127

GO term: short neuropeptide F receptor activity
Combining with a short neuropeptide F and transmitting the signal within the cell to initiate a change in cell activity. Short neuropeptide F is an arthropod peptide of less than 28 residues (as small as 8-10 residues in some species) with a C-terminal RFamide or LRFamide.
Identifier: GO:0036400
Synonyms: sNPF receptor activity
Parent terms: is a neuropeptide receptor activity
